SAR-260301
Homo sapiens, Probes & Drugs

Targets (9):
- AKT1 (AKT serine/threonine kinase 1): biochemical pActivity 7.72; cellular pActivity 7.72
- CYP3A4 (cytochrome P450 family 3 subfamily A member 4): biochemical pActivity 4.4
- PIK3C2G (phosphatidylinositol-4-phosphate 3-kinase catalytic subunit type 2 gamma): inhibitor; biochemical pActivity 5.42
- PIK3C3 (phosphatidylinositol 3-kinase catalytic subunit type 3): inhibitor; biochemical pActivity 6.74
- PIK3CA (phosphatidylinositol-4,5-bisphosphate 3-kinase catalytic subunit alpha): inhibitor; biochemical pActivity 5.81; cellular pActivity 5.81
- PIK3CB (phosphatidylinositol-4,5-bisphosphate 3-kinase catalytic subunit beta): inhibitor; biochemical pActivity 7.64; cellular pActivity 7.31; drug target
- PIK3CD (phosphatidylinositol-4,5-bisphosphate 3-kinase catalytic subunit delta): inhibitor; biochemical pActivity 6.33; cellular pActivity 6.33
- PIK3CG (phosphatidylinositol-4,5-bisphosphate 3-kinase catalytic subunit gamma): cellular pActivity 5.0
- PRKDC (protein kinase, DNA-activated, catalytic subunit): biochemical pActivity 5.7
